Organism: Homo sapiens
Source: Probes & Drugs

Targets (5):
- HDAC6 (histone deacetylase 6): biochemical pActivity 8.32
- HDAC1 (histone deacetylase 1): biochemical pActivity 6.95
- HDAC2 (histone deacetylase 2): biochemical pActivity 6.17
- HDAC10 (histone deacetylase 10): biochemical pActivity 6.73
- HDAC8 (histone deacetylase 8): biochemical pActivity 5.4

Compound: PD084278
